S,S-(2-Hydroxyethyl)Thiocysteine
Homo sapiens, Harmonizome dataset DrugBank Drug Targets

Link: http://www.drugbank.ca/drugs/DB04530
Set type: drug
Association: protein-drug associations by manual literature curation
Measurement: association by literature curation

Genes (9):
- ARG1 (arginase 1)
- CYTH2 (cytohesin 2)
- PDE1B (phosphodiesterase 1B)
- PDE4B (phosphodiesterase 4B)
- PIM1 (Pim-1 proto-oncogene, serine/threonine kinase)
- PRKACA (protein kinase cAMP-activated catalytic subunit alpha)
- SERPINB5 (serpin family B member 5)
- SNX3 (sorting nexin 3)
- TYMS (thymidylate synthetase)
